Organism: Caenorhabditis elegans
Source: WormEnrichr library GO Molecular Function GeneRIF
Set type: genes linked to the term through PubMed papers that mention both

Genes (16):
- apn-1 (Apurinic-apyrimidinic endonuclease)
- bpnt-1 (3'(2'),5'-bisphosphate nucleotidase 1)
- ccf-1 (CCR4-NOT transcription complex subunit 7)
- crn-5 (Exosome complex component RRP46 homolog)
- dcs-1 (5'-(N(7)-methyl 5'-triphosphoguanosine)-;m7GpppX diphosphatase)
- eri-1 (3'-5' exonuclease eri-1)
- exo-3 (DNA-(apurinic or apyrimidinic site) endonuclease;exodeoxyribonuclease III)
- fbf-1 (Fem-3 mRNA-binding factor 1)
- gld-1 (Female germline-specific tumor suppressor gld-1)
- gld-2 (Poly(A) RNA polymerase gld-2;polynucleotide adenylyltransferase)
- mrt-1 (5' exonuclease Apollo)
- mut-7 (Exonuclease mut-7)
- paxt-1 (Partner of xrn-2 protein 1)
- rde-2 (CABIT domain-containing protein;SH2 domain-containing protein)
- wrn-1 (ATP-dependent helicase wrn-1)
- xrn-2 (5'-3' exoribonuclease 2 homolog)

Gene list: 3'-5' exonuclease activity (GO:0008408)
